SJ000113107
Homo sapiens, DGIdb

Targets (5):
- ATXN2 (ataxin 2): DTC
- BAZ2B (bromodomain adjacent to zinc finger domain 2B): DTC
- EHMT2 (euchromatic histone lysine methyltransferase 2): DTC
- GLP1R (glucagon like peptide 1 receptor): DTC
- KDM4A (lysine demethylase 4A): DTC
